Organism: Homo sapiens
Source: ChEA3 tissue library, urinary
Content: genes co-expressed with the factor in samples of this tissue

Co-expressed genes (300):
MPV17L, ZNF429, ZNF26, ZNF726, HNRNPA1P54, ZNF814, C2orf81, ZNF431, USP8, MLANA, MTO1, ZNF347, HINFP, ZBTB8B, ZNF430, ZNF793, PAAF1, GK5, ZNF674, XPNPEP3, CLN5, GFOD2, GTF2IRD2, CTCFL, ZNF675,
ZNF549, RAD51D, ZNF774, BCAS4, CEP43, PCBD2, PXMP4, TMEM236, CATSPER2, OPRD1, FAM221A, CFLAR, AP4S1, VPS53, KCNB1, ORC4, C12orf76, ZNF264, FAM227A, ELMOD3, ZNF891, ZNF470, HERC4, SFT2D2, HEMK1,
GPR82, SLC25A16, CFAP107, AGO3, ZNF562, ZNF557, SAG, KIR3DX1, ZNF397, TCEANC2, RP11-226E21.4, ZNF765, SLC35A3, CTD-2245F17.3, OR7D2, PCDHGA8, ZBTB25, DELEC1, PCSK7, TAF8, SCAI, RPS6KA5, ADGRD2, ZNF844, A1BG,
DRC8, ZNF587, C5AR2, MAPKAPK5, WTIP, KCNA7, SLC27A5, PCDHA9, SAR1B, RILPL2, C3orf62, HELB, RP11-169L17.3, POLR2J3, ZNF568, CYP1A2, CASP16P, TLCD2, FBXO48, SSTR2, RILPL1, RP11-307A17.2, SPP2, LRCH3, KIAA1328,
MRNIP, MYCBPAP, SLC60A2, THAP6, ARL17B, ZNF37BP, ZNF70, CHST12, CSF2RA, TOR1AIP2, WDR31, AP5S1, ZNF320, MYH7B, EFCAB11, GALR1, RP11-286N22.8, ARL11, ZNF383, NPIPB4, DNAL1, CA5B, ZNF8, SLC25A45, ZNF273,
CNKSR3, CTD-2554C21.2, SLC26A8, ZNF788P, ZNF490, N4BP2L2, GOSR1, METTL21A, RP11-386I23.1, GABPB2, RP11-551L14.4, ZFP14, LYRM7, MOGAT3, RDH13, AACS, RP11-111M22.2, IL12RB1, ZNF382, TMEM67, TMEM182, ZC3H12D, HAMP, FAM186A, SH2D3A,
CATSPERB, ZNF829, TAS2R4, RP11-44F14.1, PLEKHD1, FUT2, TSLIG3C, SMG1P7, DLEU1, SPN, CCDC125, NOPCHAP1, ZNF556, RP11-1016B18.1, FRRS1L, TVP23C, TCEANC, TMEM68, NEDD4, CFAP97D1, MORN3, HCAR1, RP11-586D19.1, FAM9C, NLRP12,
ZBTB8A, LRTOMT, EFCAB5, DZANK1, PDE12, GRM6, CEACAM8, VMAC, CLN3, COX18, CRX, CCDC38, OLA1P3, AC004813.1, PIGL, BCL2L14, RSPH3, FBXL20, CTD-2521M24.4, SCAND2P, ECT2L, DRAXIN, CTD-2206N4.4, SOD2, OR51E2,
P2RX5-TAX1BP3, PSMG4, AVIL, SLC35E3, ZNF713, ODCP, CABP4, SPIRE2, TCF23, NPFFR1, CA6, LRIG2, ASB18, CYP2B7P, AVL9, SNX29P2, CA5A, ARIH1, LY9, GFI1B, NEK5, CYB5R5, NIBAN3, RBM28, ZNF445,
TRAPPC2, BLOC1S6, FCAR, CTD-2026D20.3, PRAM1, UBAP1L, POM121L7P, ZNF7, CENATAC, AGBL2, ZNF169, TMEM45A, ZNF835, ZKSCAN3, SLC24A4, MED17, GTF2IP7, CERS5, ZNF483, ZNF268, ZNF843, USHBP1, AC016712.1, ZNF345, STRC,
PTGES3L, BEND2, SVOP, STKLD1, SEPTIN14, MYLK3, NOS2P3, ZNF766, RPAP2, GPALPP1, RNF115, ATP1A4, IZUMO2, CNR2, ZNF789, DAND5, TMEM239, SERPINA10, ZNF665, EP400P1, CSPG4P12, CLK3, KLHL33, TRIM72, RP11-10O17.1,
RP1-217P22.2, MS4A10, C1orf167, POU5F2, IARS2P1, TBC1D27P, FAM151B, KIF6, PCDHB1, MPLKIP, SPATA31C1, DNAJC24, KIAA2012, SLC25A53, SBF2, ZNF492, L2HGDH, TRPC5, AC111200.2, BTBD18, ZNF548, CTD-3006G17.2, SLC19A4P, DNAAF1, RNFT2

Transcription factor: ZNF506 (zinc finger protein 506)
